GO term: GATOR1 complex binding
Species: Homo sapiens
Database: Gene Ontology annotations
Description: Binding to a GATOR1 complex.
Identifier: GO:0106080
Parent terms: is a protein-containing complex binding
Aspect: molecular function
Evidence codes: ISS sequence or structural similarity

Genes annotated directly (1):
- PRMT1 (protein arginine methyltransferase 1): enables, ISS
